Organism: Homo sapiens
Source: CellMarker 2.0
Tissue: Peripheral blood
Condition: normal

Marker genes (7):
- LYZ (lysozyme): experiment (PMID 32788748, 33363531, 35250976)
- CX3CR1 (C-X3-C motif chemokine receptor 1): experiment (PMID 35172892)
- CD14 (CD14 molecule): experiment (PMID 32788748)
- MS4A7 (membrane spanning 4-domains A7): experiment (PMID 34620862)
- FCGR3A (Fc gamma receptor IIIa): reported as CD16; experiment (PMID 33363531, 34620862, 35172892, 35250976)
- CD4 (CD4 molecule): experiment (PMID 35172892)
- NR4A1 (nuclear receptor subfamily 4 group A member 1): experiment (PMID 35172892)

Cell type: CD16+ monocyte, Peripheral blood
Cell Ontology: CL:0002397
Papers: Single-cell landscape of immunological responses in patients with COVID-19. Nature immunology 2020 (PMID 32788748) | Single Cell Transcriptomics Implicate Novel Monocyte and T Cell Immune Dysregulation in Sarcoidosis. Frontiers in immunology 2020 (PMID 33363531) | Efficient and precise single-cell reference atlas mapping with Symphony. Nature communications 2021 (PMID 34620862) | Integrating single-cell sequencing data with GWAS summary statistics reveals CD16+monocytes and memory CD8+T cells involved in severe COVID-19. Genome medicine 2022 (PMID 35172892) | Single-Cell Transcriptomics Reveals Peripheral Immune Responses in Anti-Synthetase Syndrome-Associated Interstitial Lung Disease. Frontiers in immunology 2022 (PMID 35250976)
